GO term: G protein-coupled receptor internalization
Species: Homo sapiens
Database: Gene Ontology annotations
Description: The process that results in the uptake of a G protein-coupled receptor into an endocytic vesicle.
Identifier: GO:0002031
Synonyms: G-protein coupled receptor internalization
Parent terms: is a receptor internalization; part of desensitization of G protein-coupled receptor signaling pathway
Aspect: biological process
Evidence codes: IBA biological aspect of ancestor; IDA direct assay; IEA electronic annotation; IMP mutant phenotype; TAS traceable author statement

Genes annotated directly (9):
- ADM (adrenomedullin): involved in, IDA (has input CALCRL) PMID:10882736
- ARR3 (arrestin 3): involved in, IBA
- ARRB1 (arrestin beta 1): involved in, IMP PMID:10521508; IMP PMID:12582207; IBA; IEA
- ARRB2 (arrestin beta 2): involved in, IDA PMID:10644702; IMP PMID:12582207; TAS (has input HTR1A; has input FGFR1) PMID:24157794; IBA; 1 more
- CALCA (calcitonin related polypeptide alpha): involved in, IDA (has input CALCRL) PMID:10882736
- DRD2 (dopamine receptor D2): involved in, IEA
- DRD3 (dopamine receptor D3): involved in, IDA PMID:18424554
- GTF2H2 (general transcription factor IIH subunit 2): involved in, IMP PMID:15775968
- SAG (S-antigen visual arrestin): involved in, IBA
